# L-2-hydroxyglutaric aciduria

Organism: Xenopus laevis
Source: Alliance of Genome Resources disease annotations
Evidence codes: IEA electronic annotation

An 2-hydroxyglutaric aciduria that involves damage to cerebellum affecting movement coordination resulting in problems with balance and muscle coordination (ataxia).

Associated genes (1):
- l2hgdh.L (L-2-hydroxyglutarate dehydrogenase L homeolog): implicated via orthology, IEA based on L2HGDH (Hsa)

Identifier: DOID:0050574
Synonyms: L2HGA; L2HGDH-RELATED CONDITION; L-2-hydroxyglutaric acidemia; L-2-hydroxyglutaricacidemia
Parent terms: is a 2-hydroxyglutaric aciduria; is a cerebellar disease
